Ddx5
Mus musculus, miEAA, miRTarBase mature

microRNAs (3):
mmu-miR-15a-5p mmu-miR-136-5p mmu-miR-669d-5p
